microRNA: mmu-miR-6335
Species: Mus musculus
Database: DIANA-TarBase v9

Targets supported by HITS-CLIP (1):
- Rab22a (RAB22A, member RAS oncogene family)
